# JAG2

Organism: Homo sapiens
Source: miEAA, miRTarBase mature

microRNAs (22):
- hsa-let-7a-2-3p
- hsa-let-7c-3p
- hsa-let-7g-3p
- hsa-miR-124-3p
- hsa-miR-1286
- hsa-miR-130b-5p
- hsa-miR-214-3p
- hsa-miR-335-5p
- hsa-miR-3619-5p
- hsa-miR-410-3p
- hsa-miR-4753-3p
- hsa-miR-4768-5p
- hsa-miR-484
- hsa-miR-493-5p
- hsa-miR-6165
- hsa-miR-624-3p
- hsa-miR-6809-3p
- hsa-miR-6832-3p
- hsa-miR-6833-3p
- hsa-miR-761
- hsa-miR-8083
- hsa-miR-92a-3p
